Organism: Homo sapiens
Source: DGIdb

Targets (9):
- HSD17B10 (hydroxysteroid 17-beta dehydrogenase 10): DTC
- KDM4E (lysine demethylase 4E): DTC
- NFKB1 (nuclear factor kappa B subunit 1): DTC
- NFKB2 (nuclear factor kappa B subunit 2): DTC
- NPC1 (NPC intracellular cholesterol transporter 1): DTC
- RAB9A (RAB9A, member RAS oncogene family): DTC
- RELA (RELA proto-oncogene, NF-kB subunit): DTC
- SMN1 (survival of motor neuron 1, telomeric): DTC
- SMN2 (survival of motor neuron 2, centromeric): DTC

Compound: 6,4'-DIMETHOXYFLAVONE
